GO term: T cell extravasation
Species: Canis lupus familiaris
Database: Gene Ontology annotations
Description: The migration of a T cell from the blood vessels into the surrounding tissue.
Identifier: GO:0072683
Synonyms: T lymphocyte extravasation; T-cell extravasation; T-lymphocyte extravasation
Parent terms: is a cellular extravasation; is a T cell migration
Child terms with annotated genes: memory T cell extravasation (1)
Aspect: biological process
Evidence codes: IBA biological aspect of ancestor; IEA electronic annotation

Genes annotated directly: involved in, IBA; IEA (4):
- LOC119868795 (CD99 antigen-like)
- CD99 (CD99 molecule)
- XG (Xg glycoprotein)
- A0A8I3S9C7

Further genes annotated to more specific terms (1):
ITGAL
